# abnormal tail morphology

Organism: Mus musculus (genes given as human orthologs)
Source: Harmonizome dataset MPO Gene-Phenotype Associations
Set type: phenotype
Association: gene-phenotype associations from phenotyping studies of knockout mice
Measurement: association by various assays depending on phenotype

any structural anomaly of the flexible elongated appendage located at the caudal end of the torso in many species; it is usually continuous with the vertebral column (Mammalian Phenotype Ontology, MP_0002111)

Genes (251):
MYO5A, CBS, DLG1, NPR3, USF2, PALB2, PLXNB2, TMED2, PPP5C, ROR2, IGF2R, IRF6, MTA1, MDFI, BRWD3, NKX3-2, ZBTB16, KDM2B, CYP51A1, FGFR1, NRARP, TACC3, LBR, G3BP1, DOCK7,
EPHA2, LFNG, KDM7A, CYP26A1, RPL24, POR, AEBP2, SMURF2, KRT5, PHEX, FGF9, DMRT2, QKI, KITLG, LASP1, TBX1, MTHFD1, FGF3, AEBP1, GLCE, SOX11, CRH, IHH, RPL27A, SPRED1,
PTCH1, LRP4, LMX1A, CRKL, SFN, FKBP8, KMT2A, DLL1, SH3GL2, HOXB13, RPL38, KRT10, SCX, BRCA1, MTHFR, RIPK4, GDF11, MCOLN3, SHB, XRCC2, CSNK2A1, POFUT1, CELSR1, LRP2, DGAT2,
ARSB, ANKRD13A, IFT54, GRHL3, SURF1, DUSP4, KIAA1217, LRIG1, AXIN2, PTK7, LMNA, CSF1, PAX1, F2R, KIT, TGIF1, PCSK5, APAF1, FZD7, RAD18, MAP3K7, MESP2, DYNC2LI1, FGFR3, DACT1,
TWSG1, PAPPA2, CASK, SYTL1, SOX10, CCDC134, NOTO, HOXC10, EDA, CBL, LEPR, TP63, RPS19, SCRIB, SLC13A1, SALL4, SSBP3, TCF15, BMPR1A, BRCA2, JAK1, BMP5, PAX3, TBX6, SMN1,
TBXT, THBS2, MITF, PLVAP, GRHL2, MYCN, CDX2, CPAP, DVL2, ACP5, CHUK, COA5, HMGA2, PARD3, MAP3K4, THRB, PORCN, MTF2, MKX, TRIP13, PKDCC, PGAP3, RC3H1, DOT1L, CHST14,
ZIC2, HOXD9, PSTPIP2, EDAR, PFN1, PXDN, SESTD1, XPNPEP1, CORO1C, HES7, PA2G4, NPPC, NOG, ACD, AXIN1, PLAGL1, HPS1, RELB, BMPER, TFPI, GNA11, RIPPLY2, PAPSS2, CTNNB1, HOXC13,
PSEN1, MYO10, SP8, DOP1B, CLEC16A, MGAT1, SC5D, IRS1, TRAF4, KRT2, FGFR2, FAT4, CSF1R, THRA, TRAF6, DCHS1, RECQL4, TTC7A, BMP7, EDARADD, SOX9, MDGA2, FZD3, HPS5, MSGN1,
WNT5A, MYSM1, DST, MYC, TCEA1, BLMH, BMP2, GNAQ, KDF1, SFRP2, FOS, BLOC1S3, MC1R, DSE, DLL3, AP3B1, ZEB1, NDFIP1, HFE, EDNRB, SLX4, GLG1, KRT76, TCF4, OCA2,
NDC1, JAG2, LRP6, COL2A1, ZIC3, ACAN, FN1, WNT3A, IGF2BP1, NR6A1, VANGL2, SELENOP, JDP2, NSDHL, CCN3, CYLD, KAT6A, DNASE1L2, TP53, NPR2, GUSB, COL1A2, CITED2, LYST, EPHA1,
RPS7

Link: http://www.informatics.jax.org/searches/Phat.cgi?id=MP:0002111
